Disease: early-onset epilepsy 2
Species: Drosophila melanogaster
Database: Alliance of Genome Resources disease annotations
Description: An epilepsy characterized by neonatal to childhood onset of generalized tonic-clonic seizures that has material basis in heterozygous mutation in the SETD1A gene on chromosome 16p11.2.
Identifier: DOID:0070471
Synonyms: early-onset epilepsy-2 with or without developmental delay; EPEDD; EPEO2; EPILEPSY, EARLY-ONSET, WITH OR WITHOUT DEVELOPMENTAL DELAY
Parent terms: is a autosomal dominant disease; is a Developmental Disabilities; is a early-onset epilepsy
Evidence codes: IEA electronic annotation

Associated genes (1):
- Set1 (SET domain containing 1): implicated via orthology, IEA based on SETD1A (Hsa)
